inositol phosphate phosphatase activity
Arabidopsis thaliana, Gene Ontology annotations

Catalysis of the reaction: inositol phosphate(n) + H2O = inositol phosphate(n-1) + phosphate. This reaction is the removal of a phosphate group from an inositol phosphate.

Identifier: GO:0052745
Parent terms: is a phosphatase activity
Child terms with annotated genes: inositol hexakisphosphate phosphatase activity (1); inositol bisphosphate phosphatase activity (4); inositol trisphosphate phosphatase activity (14); inositol tetrakisphosphate phosphatase activity (2); inositol monophosphate phosphatase activity (3)
Aspect: molecular function
Evidence codes: IDA direct assay; IEA electronic annotation

Genes annotated directly (4):
- NUDT17 (nudix hydrolase homolog 17): enables, IDA PMID:39531477; IEA
- NUDT18 (nudix hydrolase homolog 18): enables, IDA PMID:39531477; IEA
- NUDT21 (nudix hydrolase homolog 21): enables, IDA PMID:39531477; IEA
- NUDT4 (nudix hydrolase homolog 4): enables, IEA

Further genes annotated to more specific terms (22):
- 5PTase12 (Endonuclease/exonuclease/phosphatase family protein)
- IP5PI (inositol polyphosphate 5-phosphatase I)
- CVL1 (CVP2 like 1)
- AT1G71710 (DNAse I-like superfamily protein)
- AT3G63240 (DNAse I-like superfamily protein)
- 5PTASE13 (Endonuclease/exonuclease/phosphatase family protein)
- IMPL2 (inositol monophosphatase family protein)
- PAP15 (purple acid phosphatase 15)
- VTC4 (Inositol monophosphatase family protein)
- CVP2 (DNAse I-like superfamily protein)
- IP5PII (myo-inositol polyphosphate 5-phosphatase 2)
- BST1 (DNAse I-like superfamily protein)
- AT5G04980 (DNAse I-like superfamily protein)
- AT5G63990 (Inositol monophosphatase family protein)
- SAL1 (SAL1 phosphatase-like protein)
- FRA3 (Endonuclease/exonuclease/phosphatase family protein)
- AT2G37440 (DNAse I-like superfamily protein)
- SAL2 (Inositol monophosphatase family protein)
- AT5G09290 (Inositol monophosphatase family protein)
- IMPL1 (myo-inositol monophosphatase like 1)
- AT2G01900 (DNAse I-like superfamily protein)
- 5PTase14 (endonuclease/exonuclease/phosphatase family protein)
